# GO0019530 taurine metabolic process

Organism: Homo sapiens
Source: miEAA, miRWalk GO mature

microRNAs (7):
- hsa-miR-1229-3p
- hsa-miR-124-3p
- hsa-miR-222-3p
- hsa-miR-93-3p
- hsa-miR-335-5p
- hsa-miR-23b-3p
- hsa-miR-324-3p
